Organism: Homo sapiens
Source: DisGeNET, all sources
Class: Disease or Syndrome

Score 0.3 or more (23):
- HLA-B (major histocompatibility complex, class I, B)
- IFNG (interferon gamma)
- TNF (tumor necrosis factor)
- ALOX5 (arachidonate 5-lipoxygenase)
- APOA1 (apolipoprotein A1)
- APOC2 (apolipoprotein C2)
- APOC3 (apolipoprotein C3)
- C4B (complement C4B (Chido/Rodgers blood group))
- CYP1A1 (cytochrome P450 family 1 subfamily A member 1)
- CYP2E1 (cytochrome P450 family 2 subfamily E member 1)
- FCER1A (Fc epsilon receptor Ia)
- HLA-DPB1 (major histocompatibility complex, class II, DP beta 1)
- HLA-DQB1 (major histocompatibility complex, class II, DQ beta 1)
- IL2 (interleukin 2)
- IL4 (interleukin 4)
- IL17A (interleukin 17A)
- IL18 (interleukin 18)
- KNG1 (kininogen 1)
- MPO (myeloperoxidase)
- MTHFR (methylenetetrahydrofolate reductase)
- RELA (RELA proto-oncogene, NF-kB subunit)
- TAC1 (tachykinin precursor 1)
- TTR (transthyretin)

Score below 0.1, mostly text-mined (18):
- GSTM1 (glutathione S-transferase mu 1)
- GSTP1 (glutathione S-transferase pi 1)
- GSTT1 (glutathione S-transferase theta 1)
- CCL17 (C-C motif chemokine ligand 17)
- HPGDS (hematopoietic prostaglandin D synthase)
- AR (androgen receptor)
- ATM (ATM serine/threonine kinase)
- CRP (C-reactive protein)
- EGFR (epidermal growth factor receptor)
- GPT (glutamic--pyruvic transaminase)
- HLA-A (major histocompatibility complex, class I, A)
- IFNA1 (interferon alpha 1)
- IFNA13 (interferon alpha 13)
- PPIG (peptidylprolyl isomerase G)
- SLCO6A1 (solute carrier organic anion transporter family member 6A1)
- GSTK1 (glutathione S-transferase kappa 1)
- MIR18A (microRNA 18a)
- MIR214 (microRNA 214)

Disease: Drug Eruptions
UMLS: C0011609
